Organism: Homo sapiens
Source: miEAA, miRTarBase mature

microRNAs (1):
hsa-miR-26b-5p

microRNA set: FCGR1B
